microRNA set: XPO6
Species: Homo sapiens
Database: miEAA, NPInter precursor

microRNAs (2):
- hsa-mir-222
- hsa-mir-320a
